methylthioninium chloride
Homo sapiens, DrugCentral

Targets (6):
- APP (amyloid beta precursor protein): pIC50 6.26; unclassified
- GSR (glutathione-disulfide reductase): pIC50 4.8; enzyme
- MAOA (monoamine oxidase A): pIC50 7.15; enzyme
- MAOB (monoamine oxidase B): pIC50 5.36; enzyme
- MAPT (microtubule associated protein tau): pIC50 5.72; structural
- TXNRD1 (thioredoxin reductase 1): pIC50 4.52; enzyme
